# NAADP-sensitive calcium-release channel activity (GO:0072345)

Organism: Mus musculus
Source: miEAA, GO Annotations indirect mature

microRNAs (1):
mmu-miR-15a-5p
